Organism: Mus musculus
Source: Alliance of Genome Resources curated wild-type expression
Aspect: anatomical structure

Genes expressed here (2):
- Alox15 (arachidonate 15-lipoxygenase): (TS28, RT-PCR) PMID:25313597
- Gpx4 (glutathione peroxidase 4): (TS28, RT-PCR) PMID:25313597

Structure: peritoneal fluid
Identifier: EMAPA:35683
Parent terms: is a body fluid or substance
